stearate biosynthesis
Homo sapiens, Biocyc, Enrichment Map gene sets

Identifier: PWY-5972

Genes (11):
ACOT1, ELOVL7, ACSBG1, HSD17B12, ELOVL6, ACSL1, SLC27A2, ACOT4, ACOT2, ACOT7, ACSBG2
